Organism: Homo sapiens
Source: ChEA3 tissue library, other lower GI
Content: genes co-expressed with the factor in samples of this tissue

Co-expressed genes (300):
C21orf58, SPATA33, DNALI1, SPC24, TIPE1, DRC3, HMGB1P39, C20orf96, CCDC24, MNS1, CCDC170, CENPM, DRC11, RAD51C, TPPP3, H4C3, CYB5D2, SPA17, MORN2, CCDC34, CDC20, BIRC5, IZUMO2, SPOUT1, CFAP126,
ARHGEF39, CHAF1B, SDCCAG8, SAXO4, LDLRAD1, C15orf40, DNAJC7, DNMT1, GTF2IRD2, NUDT17, CDT1, EMC3-AS1, DISP2, CFAP144, CFAP251, ERLN, CFAP210, CFAP96, UBE2C, MAPK9, CETN2, RIBC2, EMX2, KLHDC9, CIMAP3,
MTCO3P12, NRDE2, RP5-994D16.11, CWC25, CCDC78, SRRM1, DNAH9, MAPK8IP2, SNX22, CFAP276, NARF, CA5A, CABYR, PPP5D1P, DYNC2I1, IFT22, TMEM107, THOC5, ANAPC16, NMT2, CHEK2, MFSD2A, CDK11B, CWF19L2, DERL3,
CFAP107, CDHR4, PIERCE1, WDR62, CREB3L4, CHAF1A, PSMG3, MORN5, PKMYT1, LRRC46, RSPH1, ZMYND10, POLR2J3, HNRNPM, DMKN, ARFIP2, ID3, HOATZ, SPACA9, KRT8P28, ATP5IF1, NSUN5P2, CCDC74A, DKC1, UMODL1,
MYL6B, CFAP298, KCNG1, C2orf81, CAPSL, KNOP1, HS3ST1, ECI1, PLCXD1, WDR93, TSLIG3C, SPDEF, H3-3A, CFAP53, PSENEN, RIBC1, MSX1, CFAP119, SLC27A5, TUBB4B, HYDIN, EPS8L1, IHO1, MORN3, CARS2,
PCLAF, CIRSR, DYNLRB2, CFAP45, SNTN, ZRSR2, SPATS2, FUT8, KIF27, DOC2A, CRACR2B, TBCA, RRAD, ARHGAP8, POLR2I, CAPS, PRPSAP1, RSPH9, INO80B, FAM229B, CDC20B, RSRC2, MIS18A, CCNO, CCDC174,
DRC1, MRPL1, TMEM31, AC156455.2, DNAAF1, RUVBL2, NAPSB, NSRP1, DRC12, WDR38, RFC2, SYAP1, CIBAR2, NUGGC, C22orf15, TMA7, DALRD3, B3GALT1, TEKT2, DACT2, LRRC23, ADGB, NPDC1, GTF2F1, ZDHHC24,
PIDD1, EIF2S2, C1orf35, RP11-467J12.4, IFT54, C2CD3, GIGYF2, CFAP57, RP11-286N22.8, PI4KB, TMEM97, DHRS7B, NDUFA3, WDR70, TMEM120B, IAPP, SYF2, MPLKIP, RASEF, OFD1, DLEC1, DRC10, NUBPL, DNAAF4, CUEDC1,
SPMIP6, FHAD1, MXD3, SPEF1, EFNA4, RP11-209M4.1, SMARCA4, CNGA4, ISYNA1, SFI1, XRCC1, RNASEH2A, PTCD1, VPS53, RSRC1, DYNLT2B, MYCBPAP, H2AZ1, STMND1, ZBTB8B, MTRNR2L4, COX7C, DENND6B, ANKRD11, CEACAM21,
POLA2, TEDC2, DLX5, MT-ND3, FOXJ1, MYO15A, CDKN3, COQ4, KIF6, CCDC17, ODAD4, DNAI1, DRC4, CIMIP1, CIMIP5, TSLIG1, CLSPN, GRAP, PACRG, UPF2, UBE2S, SEM1, BRD7, KIF9, CFAP46,
TEKT1, RAD9A, HES6, AHI1, GNB5, RGS12, TCF25, RP11-123C21.2, C12orf43, ARHGEF15, LRRC37A5P, ANKRD66, C6orf52, MMAB, EIF5B, TK1, TSNAXIP1, XRRA1, NME7, CSKMT, PTTG1, SERPINA6, UFC1, PFDN1, HMGN3,
SLC35E3, DPCD, CTRC, U2AF1L4, NBPF9, CNR2, MAGI1, LRRC37A7P, IFT27, GADD45GIP1, MZT2A, SYT12, AC004381.6, ZMYND8, GATD1, IFI27, TNFRSF9, WRAP53, RBM8A, FAM81B, CIMIP2A, HMGB1P5, NAP1L4, BRD3, CIMIP6

Transcription factor: TCF7 (transcription factor 7)
